Organism: Homo sapiens
Source: Harmonizome dataset COSMIC Cell Line Gene Mutation Profiles
Set type: cell line
Association: gene-cell line associations by mutation of gene in cell line
Measurement: gene mutation by data aggregation

Genes (558):
A1CF, AAK1, ABCA13, ABCA7, ABCC11, ABLIM1, ACACB, ACE, ACSBG1, ACSM2B, ACTR5, ADAMTS12, ADAMTSL1, ADAMTSL2, ADCY9, ADGRD1, ADGRF2P, ADGRF4, ADGRG7, ADPRH, AGPAT3, AGTPBP1, ANKLE1, ANKRD49, ANKRD55,
ANP32CP, APBB1IP, APOBEC3F, APOL3, AQP6, AQR, ARAP2, ARHGEF15, ARL8A, ARPP21, ARRDC3, ARVCF, ASNS, ASS1, ATP13A3, ATP2B4, ATP7B, AVL9, B3GLCT, BAZ1B, BBS10, BCAS2, BCAS4, BCL9L, BNC2,
BPTF, BRIP1, BUB3, C2CD3, C6, CABP4, CACNA1E, CAMKK1, CAMKV, CAMSAP1, CAPN6, CAPS2, CAPZA3, CATSPERT, CCDC102B, CCDC141, CCDC38, CDH3, CEACAM18, CELA2B, CELSR1, CELSR2, CENPE, CEP350, CFHR1,
CLK4, CLSTN2, CNTNAP4, CNTRL, COL12A1, COL14A1, COL6A2, COL6A5, COL9A1, COPS2, CPAMD8, CPEB2, CPED1, CRACR2A, CSDE1, CSK, CSMD3, CSNK1G2, CTAGE9, CTCFL, CTNNB1, CTSO, CTSS, CUX2, CYP2C8,
CYP2F1, DAGLA, DAW1, DCHS1, DDX18, DDX25, DDX39A, DDX55, DENND5A, DENND5B, DGCR2, DIAPH2, DLG2, DNAH11, DNAH14, DNAH2, DNAJC7, DOCK6, DOP1B, DPP4, DPY19L3, DPY19L4, DSC2, DYRK1A, DZIP1,
EDEM3, EGFR, EHMT2, EIF3D, ELFN2, ENTREP1, ERBB4, ESRRG, ETNPPL, EVC, EYS, F5, F8, FAM120AOS, FAM124A, FAM135B, FAM47B, FAM81B, FAM86B2, FASTKD1, FBP2, FBXO27, FBXO47, FCER1A, FCGBP,
FCN2, FKBP15, FLNC, FLT4, FOLH1B, FOXP2, FOXR2, FRAS1, FRG1, FRG1BP, FSHR, GALNTL5, GEN1, GFI1, GGTLC2, GIMAP2, GJA9, GLI1, GLI2, GLI3, GLYATL1, GNE, GOLGA1, GPC3, GPR152,
GPR158, GPR161, GPR22, GPR3, GPRC6A, GRIA4, GRIP1, GRM1, GRM5, GTF2H5, GULP1, GYS2, H1-5, HARBI1, HBG1, HCCS, HCLS1, HEATR1, HEATR5A, HFM1, HHIPL2, HIF1A, HMCN1, HMGCS1, HOMER1,
HOMER2, HOXB3, HS3ST2, HTR3C, IAPP, IFI44, IFIH1, IGHMBP2, IGSF9B, IL1RAPL2, IL21R, IL36RN, INSM1, IRAK4, ITGA5, ITGB1, ITPK1, JUN, KCNH8, KCNN3, KCNQ4, KCNQ5, KCTD14, KDR, KHDC4,
KHK, KIAA0232, KIDINS220, KIF14, KIF15, KIF18A, KIF26B, KIF5A, KIFAP3, KL, KLHDC8A, KLK15, KMT2C, KPNA4, KPNB1, KPRP, KRT33A, KRTAP10-8, KRTAP16-1, KRTAP4-9, KRTAP9-7, L3MBTL2, LAMC3, LCN2, LILRA1,
LILRA3, LILRA4, LILRB4, LRP1, LRP1B, LRP2, LRRIQ4, LRRK2, LRRN2, LRRTM4, LY75, MACF1, MAD2L1, MAN1B1, MAP3K12, MAP3K20, MAP9, MBD1, MCMBP, MED12L, MEF2D, MERTK, METTL16, MMP14, MMP2,
MMP20, MMP26, MORC1, MORC3, MOXD1, MRTFA, MS4A6A, MS4A8, MSANTD4, MSN, MSS51, MTARC1, MTHFD2, MTNR1A, MTSS1, MUC16, MUC17, MUC19, MUC2, MUC4, MUC5AC, MUC5B, MUC6, MUS81, MYCBP2,
MYLK, MYO18B, MYPN, NAALAD2, NACC1, NAMPTP1, NARF, NAV1, NAV3, NCK1, NCOR2, NEK2, NEK5, NELL2, NEUROD1, NFAT5, NFYB, NNMT, NOP2, NR2C1, NR2E3, NRBP1, NRIP2, NSD2, NSMAF,
NTNG1, NTRK3, NUMB, OBSL1, OLFML2B, ONECUT2, OPRL1, OPRM1, OR10AG1, OR10G6, OR10V1, OR2B11, OR2H1, OR2M5, OR4C15, OR4K13, OR4K5, OR51I1, OR52K2, OR52L1, OR5K4, OR5T3, OR6C2, OR6C75, OR6N2,
OR8B2, OR8U1, OR9Q1, ORAI1, PADI3, PAPPA2, PAX4, PCDH15, PCMTD1, PDE6C, PDZRN3, PEAK1, PGBD2, PGK2, PGRMC2, PHF2, PI15, PIP4K2A, PITPNM1, PKHD1L1, PLEC, PLEKHA8, PLK1, PLPBP, PLPP1,
POGLUT1, POLQ, PPL, PPP4R1L, PPP6R3, PRB2, PROK2, PROZ, PRR21, PRSS22, PRUNE2, PSD3, PSMB11, PTH2R, PTPRB, PTPRD, PTPRH, PTPRM, PTPRN, PYCR2, PYGB, R3HDM2, RAB39B, RAB40A, RALGAPA2,
RAP1GAP, RASGEF1C, RASGRP2, RB1, RBMXL3, RET, RFX5, RFX7, RHOA, RHPN2, RIMS1, RMDN2, RNF111, RNF157, RNF220, RNF6, RP1L1, RPL18A, RPN1, RRP9, RTF2, RYR2, SAG, SAGE1, SAMD9,
SCAF8, SCNM1, SDHA, SDR42E1, SELP, SEMA4G, SERPINA1, SETDB1, SHTN1, SIPA1L2, SKAP2, SLC13A1, SLC27A3, SLC33A1, SLC34A3, SLC35F1, SLC7A13, SLITRK1, SLITRK2, SMAD9, SMARCA4, SNX14, SORCS2, SP100, SPAG11B,
SPATA31A6, SPDYC, SPHKAP, SQLE, SRCAP, SRCIN1, SRRM2, SRSF11, SSX2IP, ST6GAL2, STAB2, STIP1, STON2, SVEP1, SYNE1, SYT3, SYTL2, SYTL3, TACC2, TANC1, TAT, TBC1D10B, TBX21, TCEA2, TCF25,
TDO2, TDRD6, TECR, TFCP2, TFPI2, TGFB1I1, TIMD4, TLCD3A, TLL2, TLN1, TMC6, TMEM131, TMEM132D, TMEM135, TNC, TNFRSF10B, TNFRSF1A, TNN, TNS1, TOGARAM2, TP53, TPCN2, TRAT1, TRIM22, TRIM43,
TRIM49C, TRIM68, TRPC3, TRPC5, TRPS1, TRRAP, TSPAN5, TSPYL6, TTN, TUBB7P, TUBGCP6, UGT2B15, UNC13A, UNC13D, USH2A, USP14, USP16, UST, UTY, VPS41, VSIG8, VWA8, WDFY4, WDR17, WDR82,
WDR90, WNT5A, WRAP53, WWTR1, XIRP2, ZBTB11, ZBTB48, ZC4H2, ZCCHC4, ZDBF2, ZER1, ZFC3H1, ZFP42, ZIC1, ZNF112, ZNF227, ZNF236, ZNF277, ZNF285, ZNF391, ZNF425, ZNF500, ZNF534, ZNF582, ZNF630,
ZNF683, ZNF687, ZNF729, ZNF831, ZNF835, ZNF91, ZP1, ZYG11A

Gene set: NCI-H1092
disease: carcinoma; classic small cell lung cancer (lung primary) (Cell Line Ontology, CLO_0007980)
